# mitochondrial complex IV deficiency nuclear type 2

Organism: Caenorhabditis elegans
Source: Alliance of Genome Resources disease annotations
Evidence codes: IEA electronic annotation

A COX deficiency, infantile mitochondrial myopathy that has material basis in compound heterozygous mutation in the SCO2 gene on chromosome 22q13.

Associated genes (1):
- sco-1 (Thioredoxin domain-containing protein): implicated via orthology, IEA based on SCO2 (Hsa)

Identifier: DOID:0080357
Synonyms: CEMCOX1; fatal infantile cardioencephalomyopathy due to cytochrome c oxidase deficiency 1; fatal infantile cytochrome c oxidase deficiency with cardioencephalomyopathy; MC4DN2
Parent terms: is a COX deficiency, infantile mitochondrial myopathy; is a autosomal recessive disease
